ETONOGESTREL
Homo sapiens, Probes & Drugs

Targets (6):
- SHBG (sex hormone binding globulin): biochemical pActivity 8.23
- OPRM1 (opioid receptor mu 1): biochemical pActivity 4.98
- ESR1 (estrogen receptor 1): biochemical pActivity 5.25
- GABRA1 (gamma-aminobutyric acid type A receptor subunit alpha1): biochemical pActivity 4.56
- AR (androgen receptor): biochemical pActivity 8.11
- PGR (progesterone receptor): agonist; biochemical pActivity 8.52; drug target
